Organism: Homo sapiens
Source: Human Phenotype Ontology gene annotations

Genes with this phenotype in their diseases (10):
- AHDC1 (AT-hook DNA binding motif containing 1): AHDC1-related intellectual disability - obstructive sleep apnea - mild dysmorphism syndrome (OMIM:615829, 1/7)
- D2HGDH (D-2-hydroxyglutarate dehydrogenase): D-2-hydroxyglutaric aciduria 1 (OMIM:600721)
- GLUL (glutamate-ammonia ligase): congenital brain dysgenesis due to glutamine synthetase deficiency (OMIM:610015, 1/2)
- PDHX (pyruvate dehydrogenase complex component X): pyruvate dehydrogenase E3-binding protein deficiency (OMIM:245349)
- PEX1 (peroxisomal biogenesis factor 1): peroxisome biogenesis disorder 1A (Zellweger) (OMIM:214100)
- PLCH1 (phospholipase C eta 1): holoprosencephaly 14 (OMIM:619895, 1/4)
- RNU5B-1 (RNA, U5B small nuclear 1): neurodevelopmental disorder with seizures and joint laxity (OMIM:621302, 1/1)
- RRAGC (Ras related GTP binding C): Long-Olsen-Distelmaier syndrome (OMIM:620609, 1/3)
- TUBGCP2 (tubulin gamma complex component 2): pachygyria, microcephaly, developmental delay, and dysmorphic facies, with or without seizures (OMIM:618737, 2/5)
- TXN2 (thioredoxin 2): combined oxidative phosphorylation deficiency 29 (OMIM:616811); Combined oxidative phosphorylation defect type 29 (ORPHA:478029, very frequent)

Phenotype: Subependymal cysts
Cerebral cysts, usually located in the wall of the caudate nucleus or in the caudothalamic groove. They are found in up to 5.2% of all neonates, using transfontanellar ultrasound in the first days of life.
Identifier: HP:0002416
Synonyms: Subependymal germinolytic cyst; Subependymal pseudocyst
Parent terms: is a Abnormal cerebral ventricle morphology; is a Intracranial cystic lesion
